Relations of Homo sapiens B4GALT6 in curated interaction databases, through Pathway Commons

B4GALT6 interacts with AVP (IntAct/BioGRID) [PMID 28514442, 33961781]; B4GALT5 (BioGRID) [PMID 33961781]; C1QTNF7 (BioGRID) [PMID 33961781]; C1orf54 (BioGRID) [PMID 33961781]; CCL3 (BioGRID) [PMID 33961781]; CST8 (BioGRID) [PMID 33961781]; EDDM3A (BioGRID) [PMID 33961781]; EPO (BioGRID) [PMID 33961781]; GALP (BioGRID) [PMID 33961781]; LCN6 (BioGRID) [PMID 33961781]; MAN2A2 (IntAct/BioGRID) [PMID 28514442, 33961781]; MGAT4C (IntAct/BioGRID) [PMID 28514442, 33961781]; NDUFA4 (BioGRID) [PMID 33961781]; NRSN1 (BioGRID) [PMID 33961781]; OPTC (BioGRID) [PMID 33961781]; PCSK1 (BioGRID) [PMID 33961781]; PDGFRA (BioGRID) [PMID 33961781]; RTP1 (BioGRID) [PMID 33961781]; SCGB2A1 (BioGRID) [PMID 33961781]; TAFA4 (IntAct/BioGRID) [PMID 28514442, 33961781]; TMEM59 (BioGRID) [PMID 33961781].